microRNA set: Ncan
Species: Mus musculus
Database: miEAA, miRTarBase mature

microRNAs (23):
mmu-miR-10a-5p, mmu-miR-10b-5p, mmu-miR-1195, mmu-miR-15a-5p, mmu-miR-1892, mmu-miR-214-3p, mmu-miR-26a-5p, mmu-miR-297a-5p, mmu-miR-3074-2-3p, mmu-miR-3089-5p, mmu-miR-3100-3p, mmu-miR-324-3p, mmu-miR-466d-5p, mmu-miR-466i-5p, mmu-miR-466k, mmu-miR-466l-5p, mmu-miR-5120, mmu-miR-542-3p, mmu-miR-546, mmu-miR-665-3p, mmu-miR-706, mmu-miR-761, mmu-miR-804
